T cell migration
Rattus norvegicus, Gene Ontology annotations

The movement of a T cell within or between different tissues and organs of the body.

Identifier: GO:0072678
Synonyms: T lymphocyte migration; T-cell migration; T-lymphocyte migration
Parent terms: is a lymphocyte migration
Child terms with annotated genes: T cell chemotaxis (11); helper T cell diapedesis (3); thymocyte migration (2); T cell extravasation (8); T cell meandering migration (1)
Aspect: biological process
Evidence codes: IEA electronic annotation; ISO sequence orthology; ISS sequence or structural similarity

Genes annotated directly (9):
- Ccr6 (C-C motif chemokine receptor 6): involved in, IEA; ISO
- Gpr15 (G protein-coupled receptor 15): acts upstream of or within, ISO | involved in, IEA; ISO
- Gpr15lg (G protein-coupled receptor 15 ligand): involved in, ISO
- Gnai1 (G protein subunit alpha i1): involved in, ISO
- Itgb7 (integrin subunit beta 7): acts upstream of or within, ISO
- Msn (moesin): involved in, ISS; ISO
- Ccl20 (C-C motif chemokine ligand 20): involved in, ISS; ISO
- S1pr1 (sphingosine-1-phosphate receptor 1): involved in, ISS; IEA; ISO
- Itga4 (integrin subunit alpha 4): acts upstream of or within, ISO

Further genes annotated to more specific terms (20):
- Ccl3 (C-C motif chemokine ligand 3)
- Cxcl12 (C-X-C motif chemokine ligand 12)
- F11r (F11 receptor)
- Slc12a2 (solute carrier family 12 member 2)
- Myo1g (myosin IG)
- Crk (CRK proto-oncogene, adaptor protein)
- Gpr183 (G protein-coupled receptor 183)
- Cxcl11 (C-X-C motif chemokine ligand 11)
- Ccr2 (C-C motif chemokine receptor 2)
- Cxcl10 (C-X-C motif chemokine ligand 10)
- Plec (plectin)
- Ccl2 (C-C motif chemokine ligand 2)
- Crkl (CRK like proto-oncogene, adaptor protein)
- Ccl5 (C-C motif chemokine ligand 5)
- Itgal (integrin subunit alpha L)
- Icam1 (intercellular adhesion molecule 1)
- Cxcl16 (C-X-C motif chemokine ligand 16)
- Np4 (defensin NP-4 precursor)
- Cxcr3 (C-X-C motif chemokine receptor 3)
- Cd99 (CD99 molecule (Xg blood group))
